thioredoxin system
Saccharomyces cerevisiae, YeastCyc, ConsensusPathDB

Genes (5):
- TRX3 (Trx3p)
- TRX2 (thioredoxin TRX2)
- TRR1 (thioredoxin-disulfide reductase TRR1)
- TRX1 (thioredoxin TRX1)
- TRR2 (thioredoxin-disulfide reductase TRR2)
